Organism: Canis lupus familiaris
Source: Gene Ontology annotations
Aspect: biological process
Evidence codes: IEA electronic annotation

Genes annotated directly: involved in, IEA (6):
- FOXF1 (forkhead box F1)
- SIX2 (SIX homeobox 2)
- PDGFRA (platelet derived growth factor receptor alpha)
- NIPBL (NIPBL cohesin loading factor)
- ID2 (inhibitor of DNA binding 2)
- SOX11 (SRY-box transcription factor 11)

GO term: embryonic digestive tract morphogenesis
The process in which the anatomical structures of the digestive tract are generated and organized during embryonic development. The digestive tract is the anatomical structure through which food passes and is processed.
Identifier: GO:0048557
Parent terms: is a embryonic organ morphogenesis; part of digestive tract morphogenesis; part of embryonic digestive tract development
Child terms with annotated genes: embryonic ectodermal digestive tract morphogenesis (1)
